Organism: Homo sapiens
Source: DisGeNET, all sources
Class: Mental or Behavioral Dysfunction

Score below 0.1, mostly text-mined (13):
ESR1, ESR2, SFSWAP, ITSN2, AR, ARSD, OPN1SW, HSD17B3, POMC, PES1, HSD17B7, DHRS11, HSD17B13

Disease: Gender Dysphoria
UMLS: C0686346
